multivesicular body lumen
Homo sapiens, Gene Ontology annotations

The volume enclosed by the outermost membrane of a multivesicular body.

Identifier: GO:0097486
Parent terms: is a late endosome lumen; part of multivesicular body
Aspect: cellular component
Evidence codes: TAS traceable author statement

Genes annotated directly: located in, TAS (7):
- SFTPC (surfactant protein C)
- SFTPB (surfactant protein B)
- PGA5 (pepsinogen A5)
- PGA4 (pepsinogen A4)
- CTSH (cathepsin H)
- NAPSA (napsin A aspartic peptidase)
- PGA3 (pepsinogen A3)
